dystonia 16
Homo sapiens, Alliance of Genome Resources disease annotations

A multifocal dystonia that is characterized by early-onset progressive limb dystonia, laryngeal and oromandibular dystonia, and parkinsonism, and that has material basis in autosomal recessive inheritance of homozygous mutation in the protein activator of interferon induced protein kinase EIF2AK2 (PRKRA) gene on chromosome 2q31.

Identifier: DOID:0090048
Synonyms: DYT16; MIM:612067; PRKRA-RELATED CONDITION
Parent terms: is a autosomal recessive disease; is a multifocal dystonia
Evidence codes: IAGP association of genotype and phenotype

Associated genes (1):
- PRKRA (protein activator of interferon induced protein kinase EIF2AK2): implicated, IAGP
